Organism: Homo sapiens
Source: ChEA3 tissue library, liver
Content: genes co-expressed with the factor in samples of this tissue

Co-expressed genes (300):
NCAPH, RAD51, AURKA, KIF2C, CCNB2, NEK2, CCNB1, CDCA8, RACGAP1, SHCBP1, TPX2, RAD54L, BIRC5, MELK, TICRR, CDK1, BUB1, CDC45, NDC80, KIF4A, CDCA4, PBK, GINS2, PRC1, RRM2,
GTSE1, NUF2, CKAP2L, PRR11, PTTG1, ZWILCH, KIF23, KNSTRN, AUNIP, RAN, KIF20A, SKA3, ZWINT, PLK1, KIFC1, CDC25C, ARHGAP11A, AURKB, CDCA2, NCAPD2, CDCA3, MYBL2, MTFR2, FEN1, MCM7,
RFWD3, CDC20, NUSAP1, MSH2, RFC3, SACK1D, FANCI, STIL, ERCC6L, CDT1, KIF11, HMMR, DTL, TTK, EXO1, BUB1B, MCM3, KPNA2, NCAPG2, RAD51AP1, DSCC1, CIP2A, LMNB1, CENPH, TK1,
TYMS, MCM2, POLA2, HJURP, CHEK1, CDC6, GINS1, HASPIN, PCLAF, NDC1, CDC25A, ASF1B, NCAPG, DEPDC1, SPDL1, ORC1, RRM1, RFC4, CDCA5, DLGAP5, ECT2, KIF18B, TRAIP, UBE2T, WDR76,
GMPS, MCM4, TOP2A, UBE2S, RPS3, TRIP13, SGO2, RPSA, NUP93, CIT, EME1, PKMYT1, KIF18A, PLK4, PIF1, PCNA, CSE1L, PARPBP, CENPF, DBF4, NPM1, DCLRE1B, CENPK, CKAP2, CENPM,
CCT8, PIMREG, CHAF1A, TROAP, MND1, MKI67, POLA1, KIF14, ESCO2, RFC5, E2F8, CCNA2, RP11-564D11.3, DIAPH3, RNASEH2A, RPL7A, CCNF, CDC7, UHRF1, KIF15, RUMY2, INCENP, BORA, SSRP1, UBA2,
GINS4, SMC2, FANCB, POLQ, SMC4, MAD2L1, RMI2, DNAJC9, TTF2, DHFRP1, CENPO, WDHD1, RPLP0, FBXO5, BLM, EZH2, TFDP1, CLSPN, HNRNPR, PPM1G, DDIAS, RUMY4, CENPI, TUBG1, FANCG,
POC1A, BRCA1, MIS18A, TUBA1B, TCF19, KIF20B, ESPL1, CKAP5, DSN1, VRK1, HROB, LIN9, CCT5, CENPW, FANCA, NSD2, NUP205, MCM6, ASPM, SLBP, CKS2, MCM5, CCT6A, SPAG5, RPS2,
CCT4, UBE2C, MCM10, STMN1, GART, CHAF1B, SF3B3, EFTUD2, TIMELESS, SNRNP40, NEIL3, CDKN3, PPP1CC, CCT7, RBL1, KNTC1, SUPT16H, RPL6, DHX9, CCNE1, RPL12, DNMT1, SPC24, HMGB2, AC243687.1,
RUVBL1, TEDC2, GINS3, NPM1P9, TOPBP1, MASTL, CEP55, CENPE, RIBC2, H2AX, POLD1, MTBP, XRCC6, FIGNL1, RPL4, PPIH, RBBP7, HNRNPA1, RPL19, RP11-381E24.1, RPL14, USP1, ILF2, H2AZ1, HELLS,
NCAPD3, FANCD2, GPSM2, SERBP1, KIF24, EEF1G, ANLN, PHF19, RCCD1, WRAP53, DEK, FOXM1, PFAS, LRP8, RHNO1, CEP85, SUV39H2, HPDL, SAE1, TMPO, DTYMK, OIP5, E2F7, CENPL, EPRS1,
PPIA, C5orf34, KDM1A, NUCLEOLIN, DBF4B, LMNB2, OSBPL10, KIF26A, BRIP1, NDE1, TACC3, RPL5, ANAPC1, STRIP2, PSMC3IP, NUP160, UBAC1, COPS3, CDKN2C, YBX1, CCDC34, FTSJ1, EXOSC2, HDAC1, BUB3

Transcription factor: CENPA (centromere protein A)
